Relations of Homo sapiens RPRD2 in curated interaction databases, through Pathway Commons

RPRD2 interacts with AATF (BioGRID) [PMID 31363146]; ACTC1 (BioGRID) [PMID 30890647]; ADARB1 (BioGRID) [PMID 32433965]; AR (IntAct/BioGRID) [PMID 33640491]; ATF1 (BioGRID) [PMID 35271311]; B9D2 (IntAct/BioGRID) [PMID 26638075]; BAG2 (BioGRID) [PMID 33961781]; BRD4 (BioGRID) [PMID 35987950]; BTRC (BioGRID) [PMID 36199071]; CCNF (BioGRID) [PMID 36114006]; CFTR (IntAct) [PMID 36012204]; CNOT9 (BioGRID) [PMID 29395067]; CPSF6 (BioGRID) [PMID 35271311]; CRCP (BioGRID) [PMID 24981860]; CSNK2A1 (IntAct/BioGRID) [PMID 22113938]; CTDSP1 (IntAct/BioGRID) [PMID 21653829]; CTR9 (IntAct/BioGRID) [PMID 26496610]; DCPS (BioGRID) [PMID 29478914]; DGCR8 (BioGRID) [PMID 22939629]; DHX8 (BioGRID) [PMID 34079125]; DNAAF10 (BioGRID) [PMID 24981860]; DTX2 (BioGRID) [PMID 35198878]; DYNC1H1 (IntAct/BioGRID) [PMID 26496610]; ELAVL1 (BioGRID) [PMID 19322201]; FUS (BioGRID) [PMID 35271311].
RPRD2 interacts with GPN1 (BioGRID) [PMID 24981860]; GPN3 (BioGRID) [PMID 24981860]; H1-5 (IntAct/BioGRID) [PMID 30021884]; H2BC21 (BioGRID) [PMID 35271311]; H4C1 (BioGRID) [PMID 30804502]; H4C11 (BioGRID) [PMID 30804502]; H4C12 (BioGRID) [PMID 30804502]; H4C13 (BioGRID) [PMID 30804502]; H4C14 (BioGRID) [PMID 30804502]; H4C15 (BioGRID) [PMID 30804502]; H4C16 (BioGRID) [PMID 30804502]; H4C2 (BioGRID) [PMID 30804502]; H4C3 (BioGRID) [PMID 30804502]; H4C4 (BioGRID) [PMID 30804502]; H4C5 (BioGRID) [PMID 30804502]; H4C6 (BioGRID) [PMID 30804502]; H4C8 (BioGRID) [PMID 30804502]; H4C9 (BioGRID) [PMID 30804502]; HDAC2 (BioGRID) [PMID 30737378]; HIF1AN (IntAct/BioGRID) [PMID 26972000, 28514442, 33961781]; HNRNPL (BioGRID) [PMID 28611215]; HSPA1A (BioGRID) [PMID 33961781]; HSPA1B (BioGRID) [PMID 33961781]; HSPA2 (BioGRID) [PMID 33961781]; HSPA7 (BioGRID) [PMID 33961781].
RPRD2 interacts with HSPA8 (IntAct/BioGRID) [PMID 28514442, 33961781]; JUN (IntAct) [PMID 25609649]; LEO1 (IntAct/BioGRID) [PMID 26496610]; LIN28A (IntAct) [PMID 34816099]; LMO2 (IntAct/BioGRID) [PMID 28514442, 33961781]; MDC1 (IntAct/BioGRID) [PMID 29656893]; MED1 (BioGRID) [PMID 24981860]; MED10 (BioGRID) [PMID 24981860]; MED14 (BioGRID) [PMID 24981860]; MED17 (BioGRID) [PMID 24981860]; MED19 (BioGRID) [PMID 24981860]; MED20 (BioGRID) [PMID 24981860]; MED21 (BioGRID) [PMID 24981860]; MED26 (BioGRID) [PMID 24981860]; MED27 (BioGRID) [PMID 24981860]; MED28 (BioGRID) [PMID 24981860]; MED4 (BioGRID) [PMID 24981860]; MED8 (BioGRID) [PMID 24981860]; MIF (BioGRID) [PMID 35271311]; MPG (BioGRID) [PMID 23537643]; MTNR1B (IntAct/BioGRID) [PMID 26514267]; MYC (IntAct/BioGRID) [PMID 21150319, 30415952]; MYO6 (BioGRID) [PMID 35831314]; MYZAP (BioGRID) [PMID 24981860, 33961781]; NAA40 (BioGRID) [PMID 33916271].
RPRD2 interacts with NCBP1 (IntAct/BioGRID) [PMID 26496610]; NINL (BioGRID) [PMID 26485645]; NTRK1 (BioGRID) [PMID 25921289]; NUP50 (BioGRID) [PMID 34079125]; PDRG1 (BioGRID) [PMID 24981860]; PFDN2 (BioGRID) [PMID 24981860]; PHRF1 (BioGRID) [PMID 32460013]; PIH1D1 (BioGRID) [PMID 24981860]; PLEKHA4 (BioGRID) [PMID 31091453]; POLR1A (BioGRID) [PMID 24981860]; POLR1B (BioGRID) [PMID 24981860]; POLR1C (BioGRID) [PMID 24981860]; POLR1D (BioGRID) [PMID 24981860]; POLR1E (BioGRID) [PMID 24981860]; POLR1G (BioGRID) [PMID 24981860]; POLR1H (BioGRID) [PMID 24981860]; POLR2A (BioGRID) [PMID 24981860]; POLR2B (BioGRID) [PMID 24981860]; POLR2C (BioGRID) [PMID 24981860]; POLR2D (IntAct/BioGRID) [PMID 24981860]; POLR2E (IntAct/BioGRID) [PMID 24981860]; POLR2F (BioGRID) [PMID 24981860]; POLR2G (IntAct/BioGRID) [PMID 24981860, 26186194, 26496610, 28514442, 33961781]; POLR2H (BioGRID) [PMID 24981860]; POLR2I (BioGRID) [PMID 24981860].
RPRD2 interacts with POLR2J (BioGRID) [PMID 24981860, 33961781]; POLR2K (BioGRID) [PMID 24981860]; POLR2L (BioGRID) [PMID 24981860, 33961781]; POLR2M (IntAct/BioGRID) [PMID 24981860, 33961781]; POLR3A (BioGRID) [PMID 24981860]; POLR3B (BioGRID) [PMID 24981860]; POLR3D (BioGRID) [PMID 24981860]; POLR3E (BioGRID) [PMID 24981860]; POLR3H (BioGRID) [PMID 24981860]; POLR3K (BioGRID) [PMID 24981860]; POTEI (BioGRID) [PMID 33961781]; PPP1CA (IntAct/BioGRID) [PMID 22321011]; PPP1CC (BioGRID) [PMID 23080069, 30344098]; PRKN (BioGRID) [PMID 35987950]; PRNP (BioGRID) [PMID 36543142]; RECQL5 (BioGRID) [PMID 24981860]; RNGTT (BioGRID) [PMID 24981860]; RPA1 (BioGRID) [PMID 24332808]; RPA2 (BioGRID) [PMID 24332808]; RPA3 (BioGRID) [PMID 24332808]; RPAP2 (IntAct/BioGRID) [PMID 24981860]; RPAP3 (BioGRID) [PMID 24981860]; RPRD1A (IntAct/BioGRID) [PMID 24981860, 35831314]; RPRD1B (IntAct/BioGRID) [PMID 24981860, 26186194, 28514442, 33961781, 35831314]; RPS6KL1 (IntAct/BioGRID) [PMID 32707033].
RPRD2 interacts with S100A2 (BioGRID) [PMID 33961781]; S100A4 (BioGRID) [PMID 33961781]; S100A6 (BioGRID) [PMID 33961781]; SCAF1 (BioGRID) [PMID 24981860]; SCAF4 (BioGRID) [PMID 24981860]; SIRT6 (BioGRID) [PMID 34244565]; SLX4 (BioGRID) [PMID 37071664]; SMG7 (BioGRID) [PMID 29395067]; SNRPA (BioGRID) [PMID 35271311]; SNRPB (BioGRID) [PMID 35271311]; SNRPC (BioGRID) [PMID 35271311]; SNRPF (BioGRID) [PMID 35271311]; SP7 (IntAct/BioGRID) [PMID 35140242]; SPOP (BioGRID) [PMID 28805822]; SPTB (BioGRID) [PMID 33961781]; SSRP1 (BioGRID) [PMID 35271311]; STRAP (IntAct/BioGRID) [PMID 28514442, 33961781]; SUPT5H (IntAct/BioGRID) [PMID 26496610, 29395067, 35271311]; SUPT6H (BioGRID) [PMID 24981860]; TIPARP (BioGRID) [PMID 35439318]; TOP1 (BioGRID) [PMID 35271311]; TRIM37 (BioGRID) [PMID 32908313]; TRIM67 (BioGRID) [PMID 36215168]; UPF1 (BIND/IntAct/BioGRID/HPRD) [PMID 15231747]; URI1 (BioGRID) [PMID 24981860].
RPRD2 interacts with UXT (BioGRID) [PMID 24981860]; VIRMA (BioGRID) [PMID 29507755]; WWOX (IntAct/BioGRID) [PMID 16055720, 24550385]; XPO1 (BioGRID) [PMID 26673895]; XRCC6 (BioGRID) [PMID 30585729]; ZRANB1 (BioGRID) [PMID 35944360].